Kinase: MAP3K10 (mitogen-activated protein kinase kinase kinase 10)
Species: Homo sapiens
Database: KEA3, mentha library
Content: binding partners from mentha

Interacting proteins (25):
YWHAE HPCA HTT COPS2 MAPK8IP2 GARS1 NEUROD1 SMURF1 CLTC MAPK1 CDC42 RAC1 HGS MAP2K4 MAPK9 MAP3K10 DNM1 KIF3A ABL2 DLG4 MAP3K21 KIFAP3 MAPK14 MAPK8IP1 KIF17
